Organism: Homo sapiens
Source: miEAA, miRTarBase mature

microRNAs (2):
hsa-miR-1301-3p, hsa-miR-124-3p

microRNA set: TSR2
